Disease: combined oxidative phosphorylation deficiency 56
Species: Caenorhabditis elegans
Database: Alliance of Genome Resources disease annotations
Description: A combined oxidative phosphorylation deficiency characterized by lethargy at birth, hypotonia, developmental delay, myopathy, and ptosis that has material basis in compound heterozygous mutation in the TAMM41 gene on chromosome 3p25.
Identifier: DOID:0070429
Synonyms: COXPD56; TAMM41-related condition
Parent terms: is a autosomal recessive disease; is a combined oxidative phosphorylation deficiency
Evidence codes: IEA electronic annotation

Associated genes (1):
- Y71F9B.2 (Phosphatidate cytidylyltransferase, mitochondrial): implicated via orthology, IEA based on TAMM41 (Hsa)
